Organism: Homo sapiens
Source: Enrichr library lncHUB lncRNA Co-Expression
Set type: genes whose expression correlates most with the named gene across public RNA-seq samples
Resource: https://amp.pharm.mssm.edu/lnchub/

Genes (100):
SNRNP35, ALKBH7, CCS, CDC26, COPS9, SURF2, FKBP2, ATP5ME, YBEY, LSMEM2, MBLAC1, NDUFAF8, RPP25L, NDUFA13, ARIH2OS, PEX39, IDNK, HSCB, PET100, OCEL1, FBXL15, LRTOMT, SPATA24, NAA38, EMC9,
NDUFB11, TMEM219, MRPL54, ZFAND2B, DPM3, SURF1, CCDC159, CUTA, UQCR11, NDUFA3, HEXIM2, MRPL27, CDPF1, ANKRD13C-DT, EDF1, ENDOG, BLOC1S1, ZNF688, WDR83, MRPL41, PEX11G, FIS1, SGF29, DNLZ, FAM174C,
GSTZ1, TMEM256, UQCC5, CCDC142, MRPL40, DGCR6L, TSR3, SWI5, DNAJC30, SMIM26, MRPL23, ZNHIT1, NDUFA11, GATD3B, MGMT, ARL6IP4, TZMP1, NDUFA7, TMEM205, FDX2, PMVK, LAMTOR4, C1orf50, RNASEH2C, FMC1,
NDUFB10, CHCHD5, SMDT1, ATP5F1D, LENG1, ZNHIT2, SDHAF1, USE1, MICOS13, MRPL20, ZMAT5, MRPL53, AURKAIP1, MSRB2, DMAC1, NSMCE1, PHPT1, MDP1, MYL5, NDUFA2, HINT2, NDUFB7, NDUFB1, TMEM42, EIF4EBP3

Set: CDC37L1-DT
